Organism: Homo sapiens
Source: miEAA, NPInter mature

microRNAs (8):
hsa-miR-139-3p hsa-miR-3139 hsa-miR-708-3p hsa-miR-637 hsa-miR-328-3p hsa-miR-1226-3p hsa-miR-28-3p hsa-miR-760

microRNA set: ATP5D
